# Daxx (Fas death domain-associated protein)

Organism: Mus musculus
Source: TFLink, small- and large-scale evidence

Targets (5):
- Birc2 (baculoviral IAP repeat-containing 2)
- Birc3 (baculoviral IAP repeat-containing 3)
- Mapk8ip1 (mitogen-activated protein kinase 8 interacting protein 1)
- Nr5a1 (nuclear receptor subfamily 5, group A, member 1)
- Trp53 (transformation related protein 53)
